Organism: Homo sapiens
Source: Enrichr library Jensen COMPARTMENTS
Set type: proteins located in a subcellular compartment
Resource: http://compartments.jensenlab.org/

Genes (14):
- 5S
- CLDN5 (claudin 5)
- CSNK2A2 (casein kinase 2 alpha 2)
- CTSA (cathepsin A)
- GFAP (glial fibrillary acidic protein)
- GLS (glutaminase)
- GLS2 (glutaminase 2)
- GNRH1 (gonadotropin releasing hormone 1)
- KEAP1 (kelch like ECH associated protein 1)
- NFE2L2 (NFE2 like bZIP transcription factor 2)
- RCN1 (reticulocalbin 1)
- SLC6A3 (solute carrier family 6 member 3)
- TP53 (tumor protein p53)
- VPS35 (VPS35 retromer complex component)

Set: Thioglucosidase complex
